GO term: neuronal action potential propagation
Species: Mus musculus
Database: Gene Ontology annotations
Description: The propagation of an action potential along an axon, away from the soma.
Identifier: GO:0019227
Parent terms: is a nervous system process; is a action potential propagation; part of transmission of nerve impulse
Aspect: biological process
Evidence codes: IGI genetic interaction; IMP mutant phenotype

Genes annotated directly (12):
- Atp1a2 (ATPase, Na+/K+ transporting, alpha 2 polypeptide): acts upstream of or within, IMP PMID:21731499
- Cacnb4 (calcium channel, voltage-dependent, beta 4 subunit): acts upstream of or within, IMP PMID:7261997
- Clcn1 (chloride channel, voltage-sensitive 1): acts upstream of or within, IMP PMID:2453798
- Cldn19 (claudin 19): acts upstream of or within, IMP PMID:15883201
- Cntnap1 (contactin associated protein-like 1): involved in, IMP (occurs in sciatic nerve) PMID:19816196
- Fkbp1b (FK506 binding protein 1b): acts upstream of or within, IMP PMID:14605212
- Nrcam (neuronal cell adhesion molecule): acts upstream of or within, IMP PMID:14602817
- Ntrk2 (neurotrophic tyrosine kinase, receptor, type 2): acts upstream of or within, IGI with Ntrk3 PMID:20553714; IGI with Pmp22 PMID:20553714
- Ntrk3 (neurotrophic tyrosine kinase, receptor, type 3): acts upstream of or within, IGI with Ntrk2 PMID:20553714; IGI with Pmp22 PMID:20553714
- Pmp22 (peripheral myelin protein 22): acts upstream of or within, IMP PMID:20071523
- Scn1a (sodium channel, voltage-gated, type I, alpha): acts upstream of or within, IMP PMID:17322896
- Scn1b (sodium channel, voltage-gated, type I, beta): acts upstream of or within, IMP PMID:15102918
